Organism: Homo sapiens
Source: DisGeNET, all sources
Class: Disease or Syndrome

Score 0.3 or more (2):
- POR (cytochrome p450 oxidoreductase)
- FGFR2 (fibroblast growth factor receptor 2)

Score below 0.1, mostly text-mined (4):
CYP2B6, CYP26A1, HMOX1, STATH

Disease: Antley-Bixler Syndrome with Disordered Steroidogenesis
UMLS: C1860042
